Organism: Homo sapiens
Source: miEAA, miRPathDB GO Biological process mature

microRNAs (2):
- hsa-miR-199a-5p
- hsa-miR-6886-3p

microRNA set: regulation of the force of heart contraction
